# positive regulation of proteasomal ubiquitin-dependent protein catabolic process (GO:0032436)

Organism: Homo sapiens
Source: miEAA, GO Annotations indirect mature

microRNAs (1222):
hsa-let-7a-2-3p, hsa-let-7a-3p, hsa-let-7a-5p, hsa-let-7b-3p, hsa-let-7b-5p, hsa-let-7c-3p, hsa-let-7c-5p, hsa-let-7d-5p, hsa-let-7e-3p, hsa-let-7e-5p, hsa-let-7f-1-3p, hsa-let-7f-2-3p, hsa-let-7f-5p, hsa-let-7g-3p, hsa-let-7g-5p, hsa-let-7i-5p, hsa-miR-1-3p, hsa-miR-100-5p, hsa-miR-101-3p, hsa-miR-103a-3p, hsa-miR-103b, hsa-miR-106a-3p, hsa-miR-106a-5p, hsa-miR-106b-5p, hsa-miR-107,
hsa-miR-10a-5p, hsa-miR-10b-3p, hsa-miR-10b-5p, hsa-miR-1178-3p, hsa-miR-1180-3p, hsa-miR-1183, hsa-miR-1185-1-3p, hsa-miR-1185-2-3p, hsa-miR-1199-5p, hsa-miR-1203, hsa-miR-1206, hsa-miR-1207-3p, hsa-miR-1207-5p, hsa-miR-122-3p, hsa-miR-122-5p, hsa-miR-1224-3p, hsa-miR-1225-3p, hsa-miR-1226-3p, hsa-miR-1228-3p, hsa-miR-1228-5p, hsa-miR-1229-5p, hsa-miR-1233-3p, hsa-miR-1233-5p, hsa-miR-1236-3p, hsa-miR-1237-3p,
hsa-miR-1237-5p, hsa-miR-1238-3p, hsa-miR-124-3p, hsa-miR-1244, hsa-miR-1246, hsa-miR-1247-3p, hsa-miR-1248, hsa-miR-1249-5p, hsa-miR-1250-3p, hsa-miR-1251-3p, hsa-miR-1252-5p, hsa-miR-1253, hsa-miR-1255a, hsa-miR-1255b-5p, hsa-miR-1256, hsa-miR-125a-3p, hsa-miR-125a-5p, hsa-miR-125b-2-3p, hsa-miR-125b-5p, hsa-miR-1260b, hsa-miR-1262, hsa-miR-1265, hsa-miR-127-5p, hsa-miR-1270, hsa-miR-1271-5p,
hsa-miR-1273c, hsa-miR-1273h-5p, hsa-miR-1275, hsa-miR-1276, hsa-miR-1277-5p, hsa-miR-1278, hsa-miR-128-3p, hsa-miR-1285-5p, hsa-miR-1286, hsa-miR-1287-3p, hsa-miR-129-1-3p, hsa-miR-129-5p, hsa-miR-1292-5p, hsa-miR-1293, hsa-miR-1296-3p, hsa-miR-1296-5p, hsa-miR-1297, hsa-miR-1298-3p, hsa-miR-1299, hsa-miR-1301-3p, hsa-miR-1303, hsa-miR-1304-3p, hsa-miR-1304-5p, hsa-miR-1305, hsa-miR-1306-3p,
hsa-miR-1306-5p, hsa-miR-130a-5p, hsa-miR-130b-3p, hsa-miR-130b-5p, hsa-miR-132-3p, hsa-miR-1321, hsa-miR-1322, hsa-miR-1323, hsa-miR-1324, hsa-miR-1343-3p, hsa-miR-1343-5p, hsa-miR-136-5p, hsa-miR-138-2-3p, hsa-miR-138-5p, hsa-miR-139-5p, hsa-miR-140-3p, hsa-miR-140-5p, hsa-miR-141-3p, hsa-miR-141-5p, hsa-miR-142-3p, hsa-miR-142-5p, hsa-miR-143-3p, hsa-miR-143-5p, hsa-miR-144-3p, hsa-miR-145-5p,
hsa-miR-146a-3p, hsa-miR-146a-5p, hsa-miR-146b-3p, hsa-miR-146b-5p, hsa-miR-1470, hsa-miR-147a, hsa-miR-148b-5p, hsa-miR-149-3p, hsa-miR-149-5p, hsa-miR-150-5p, hsa-miR-153-3p, hsa-miR-155-5p, hsa-miR-15a-5p, hsa-miR-15b-3p, hsa-miR-15b-5p, hsa-miR-16-5p, hsa-miR-17-5p, hsa-miR-181a-5p, hsa-miR-181b-5p, hsa-miR-181c-5p, hsa-miR-181d-5p, hsa-miR-182-3p, hsa-miR-182-5p, hsa-miR-1827, hsa-miR-183-3p,
hsa-miR-183-5p, hsa-miR-185-5p, hsa-miR-186-3p, hsa-miR-186-5p, hsa-miR-188-3p, hsa-miR-188-5p, hsa-miR-18a-3p, hsa-miR-18a-5p, hsa-miR-18b-5p, hsa-miR-190a-3p, hsa-miR-190a-5p, hsa-miR-190b-5p, hsa-miR-1910-3p, hsa-miR-1910-5p, hsa-miR-1915-3p, hsa-miR-192-3p, hsa-miR-192-5p, hsa-miR-193a-5p, hsa-miR-193b-3p, hsa-miR-193b-5p, hsa-miR-194-3p, hsa-miR-194-5p, hsa-miR-195-5p, hsa-miR-196a-5p, hsa-miR-196b-5p,
hsa-miR-197-3p, hsa-miR-197-5p, hsa-miR-1976, hsa-miR-198, hsa-miR-199a-3p, hsa-miR-199a-5p, hsa-miR-199b-3p, hsa-miR-19a-3p, hsa-miR-19b-3p, hsa-miR-200a-3p, hsa-miR-200c-5p, hsa-miR-202-3p, hsa-miR-203a-3p, hsa-miR-203b-3p, hsa-miR-204-5p, hsa-miR-205-3p, hsa-miR-205-5p, hsa-miR-2052, hsa-miR-2054, hsa-miR-208a-3p, hsa-miR-208a-5p, hsa-miR-208b-3p, hsa-miR-208b-5p, hsa-miR-20a-5p, hsa-miR-20b-3p,
hsa-miR-20b-5p, hsa-miR-21-5p, hsa-miR-210-3p, hsa-miR-211-3p, hsa-miR-211-5p, hsa-miR-2113, hsa-miR-212-3p, hsa-miR-212-5p, hsa-miR-214-3p, hsa-miR-214-5p, hsa-miR-215-3p, hsa-miR-215-5p, hsa-miR-216a-3p, hsa-miR-216a-5p, hsa-miR-216b-3p, hsa-miR-216b-5p, hsa-miR-217-5p, hsa-miR-218-5p, hsa-miR-219a-5p, hsa-miR-22-3p, hsa-miR-221-3p, hsa-miR-222-3p, hsa-miR-223-3p, hsa-miR-223-5p, hsa-miR-224-3p,
hsa-miR-224-5p, hsa-miR-2276-3p, hsa-miR-2276-5p, hsa-miR-2278, hsa-miR-2355-5p, hsa-miR-2392, hsa-miR-23a-3p, hsa-miR-23a-5p, hsa-miR-23b-3p, hsa-miR-23b-5p, hsa-miR-23c, hsa-miR-24-3p, hsa-miR-2467-3p, hsa-miR-25-3p, hsa-miR-25-5p, hsa-miR-2682-5p, hsa-miR-26a-1-3p, hsa-miR-26a-5p, hsa-miR-26b-5p, hsa-miR-27a-3p, hsa-miR-27b-3p, hsa-miR-27b-5p, hsa-miR-28-3p, hsa-miR-28-5p, hsa-miR-2861,
hsa-miR-296-3p, hsa-miR-296-5p, hsa-miR-299-5p, hsa-miR-29a-3p, hsa-miR-29a-5p, hsa-miR-29b-3p, hsa-miR-29c-3p, hsa-miR-300, hsa-miR-302a-3p, hsa-miR-302b-3p, hsa-miR-302b-5p, hsa-miR-302c-3p, hsa-miR-302c-5p, hsa-miR-302d-3p, hsa-miR-302d-5p, hsa-miR-302e, hsa-miR-3065-3p, hsa-miR-3074-3p, hsa-miR-30a-3p, hsa-miR-30a-5p, hsa-miR-30b-3p, hsa-miR-30c-1-3p, hsa-miR-30c-2-3p, hsa-miR-30c-5p, hsa-miR-30d-3p,
hsa-miR-30d-5p, hsa-miR-30e-3p, hsa-miR-31-5p, hsa-miR-3116, hsa-miR-3117-5p, hsa-miR-3120-3p, hsa-miR-3121-5p, hsa-miR-3122, hsa-miR-3124-3p, hsa-miR-3125, hsa-miR-3126-3p, hsa-miR-3127-3p, hsa-miR-3129-5p, hsa-miR-3132, hsa-miR-3135b, hsa-miR-3136-5p, hsa-miR-3137, hsa-miR-3139, hsa-miR-3140-5p, hsa-miR-3143, hsa-miR-3145-3p, hsa-miR-3145-5p, hsa-miR-3148, hsa-miR-3149, hsa-miR-3150a-3p,
hsa-miR-3150b-3p, hsa-miR-3152-3p, hsa-miR-3152-5p, hsa-miR-3153, hsa-miR-3154, hsa-miR-3155a, hsa-miR-3155b, hsa-miR-3157-3p, hsa-miR-3160-3p, hsa-miR-3160-5p, hsa-miR-3162-3p, hsa-miR-3163, hsa-miR-3165, hsa-miR-3170, hsa-miR-3171, hsa-miR-3173-5p, hsa-miR-3175, hsa-miR-3178, hsa-miR-3179, hsa-miR-3180, hsa-miR-3180-3p, hsa-miR-3180-5p, hsa-miR-3185, hsa-miR-3187-3p, hsa-miR-3189-3p,
hsa-miR-3190-3p, hsa-miR-3190-5p, hsa-miR-3191-5p, hsa-miR-3196, hsa-miR-3199, hsa-miR-32-3p, hsa-miR-32-5p, hsa-miR-3202, hsa-miR-320a-3p, hsa-miR-320c, hsa-miR-323a-3p, hsa-miR-324-3p, hsa-miR-324-5p, hsa-miR-326, hsa-miR-328-3p, hsa-miR-329-3p, hsa-miR-330-3p, hsa-miR-330-5p, hsa-miR-331-3p, hsa-miR-331-5p, hsa-miR-335-3p, hsa-miR-335-5p, hsa-miR-338-3p, hsa-miR-339-5p, hsa-miR-33a-3p,
hsa-miR-33a-5p, hsa-miR-33b-5p, hsa-miR-340-3p, hsa-miR-340-5p, hsa-miR-342-3p, hsa-miR-346, hsa-miR-34a-3p, hsa-miR-34a-5p, hsa-miR-34b-3p, hsa-miR-34b-5p, hsa-miR-34c-3p, hsa-miR-34c-5p, hsa-miR-3529-5p, hsa-miR-3606-3p, hsa-miR-3606-5p, hsa-miR-3609, hsa-miR-361-3p, hsa-miR-361-5p, hsa-miR-3612, hsa-miR-3613-3p, hsa-miR-3614-5p, hsa-miR-3615, hsa-miR-3616-3p, hsa-miR-3616-5p, hsa-miR-3617-5p,
hsa-miR-3618, hsa-miR-3619-5p, hsa-miR-362-3p, hsa-miR-3620-3p, hsa-miR-3622a-3p, hsa-miR-3622b-3p, hsa-miR-3622b-5p, hsa-miR-363-3p, hsa-miR-363-5p, hsa-miR-3649, hsa-miR-3652, hsa-miR-3655, hsa-miR-3658, hsa-miR-3659, hsa-miR-365a-5p, hsa-miR-365b-5p, hsa-miR-3661, hsa-miR-3662, hsa-miR-3663-5p, hsa-miR-3664-3p, hsa-miR-3664-5p, hsa-miR-3665, hsa-miR-367-3p, hsa-miR-3670, hsa-miR-3671,
hsa-miR-3672, hsa-miR-3674, hsa-miR-3678-3p, hsa-miR-3681-3p, hsa-miR-3686, hsa-miR-3688-3p, hsa-miR-3688-5p, hsa-miR-3689a-3p, hsa-miR-3689b-3p, hsa-miR-3689c, hsa-miR-3689d, hsa-miR-369-3p, hsa-miR-3692-3p, hsa-miR-371a-3p, hsa-miR-371a-5p, hsa-miR-371b-5p, hsa-miR-372-3p, hsa-miR-372-5p, hsa-miR-373-3p, hsa-miR-373-5p, hsa-miR-374a-3p, hsa-miR-374a-5p, hsa-miR-374b-3p, hsa-miR-374b-5p, hsa-miR-374c-5p,
hsa-miR-376a-3p, hsa-miR-376a-5p, hsa-miR-376c-3p, hsa-miR-377-3p, hsa-miR-377-5p, hsa-miR-378a-3p, hsa-miR-378a-5p, hsa-miR-379-3p, hsa-miR-379-5p, hsa-miR-380-3p, hsa-miR-381-3p, hsa-miR-383-3p, hsa-miR-383-5p, hsa-miR-3907, hsa-miR-3909, hsa-miR-3911, hsa-miR-3913-5p, hsa-miR-3916, hsa-miR-3919, hsa-miR-3921, hsa-miR-3923, hsa-miR-3926, hsa-miR-3928-3p, hsa-miR-3929, hsa-miR-3934-5p,
hsa-miR-3941, hsa-miR-3942-3p, hsa-miR-3973, hsa-miR-409-3p, hsa-miR-409-5p, hsa-miR-410-3p, hsa-miR-411-3p, hsa-miR-411-5p, hsa-miR-421, hsa-miR-423-3p, hsa-miR-424-5p, hsa-miR-425-3p, hsa-miR-425-5p, hsa-miR-4253, hsa-miR-4254, hsa-miR-4255, hsa-miR-4257, hsa-miR-4259, hsa-miR-4262, hsa-miR-4263, hsa-miR-4266, hsa-miR-4268, hsa-miR-4269, hsa-miR-4270, hsa-miR-4271,
hsa-miR-4272, hsa-miR-4274, hsa-miR-4276, hsa-miR-4277, hsa-miR-4278, hsa-miR-4279, hsa-miR-4280, hsa-miR-4282, hsa-miR-4284, hsa-miR-4294, hsa-miR-4303, hsa-miR-4306, hsa-miR-4307, hsa-miR-431-3p, hsa-miR-4310, hsa-miR-4315, hsa-miR-4318, hsa-miR-4319, hsa-miR-432-5p, hsa-miR-4320, hsa-miR-4325, hsa-miR-4328, hsa-miR-433-5p, hsa-miR-4421, hsa-miR-4423-3p,
hsa-miR-4424, hsa-miR-4425, hsa-miR-4426, hsa-miR-4427, hsa-miR-4430, hsa-miR-4433a-3p, hsa-miR-4433b-3p, hsa-miR-4434, hsa-miR-4435, hsa-miR-4438, hsa-miR-4439, hsa-miR-4441, hsa-miR-4443, hsa-miR-4444, hsa-miR-4445-3p, hsa-miR-4446-5p, hsa-miR-4447, hsa-miR-4448, hsa-miR-4450, hsa-miR-4451, hsa-miR-4452, hsa-miR-4456, hsa-miR-4457, hsa-miR-4458, hsa-miR-4464,
hsa-miR-4465, hsa-miR-4466, hsa-miR-4469, hsa-miR-4470, hsa-miR-4472, hsa-miR-4474-3p, hsa-miR-4474-5p, hsa-miR-4475, hsa-miR-4477b, hsa-miR-4478, hsa-miR-4481, hsa-miR-4482-3p, hsa-miR-4483, hsa-miR-4484, hsa-miR-4486, hsa-miR-4487, hsa-miR-4488, hsa-miR-4491, hsa-miR-4494, hsa-miR-4496, hsa-miR-4499, hsa-miR-449a, hsa-miR-449b-3p, hsa-miR-449b-5p, hsa-miR-449c-5p,
hsa-miR-4500, hsa-miR-4504, hsa-miR-4505, hsa-miR-4506, hsa-miR-4508, hsa-miR-450a-1-3p, hsa-miR-4510, hsa-miR-4513, hsa-miR-4514, hsa-miR-4516, hsa-miR-4519, hsa-miR-4524a-3p, hsa-miR-4524a-5p, hsa-miR-4524b-3p, hsa-miR-4524b-5p, hsa-miR-4525, hsa-miR-4529-5p, hsa-miR-4530, hsa-miR-4531, hsa-miR-4533, hsa-miR-4534, hsa-miR-4537, hsa-miR-455-3p, hsa-miR-4635, hsa-miR-4640-5p,
hsa-miR-4641, hsa-miR-4642, hsa-miR-4643, hsa-miR-4644, hsa-miR-4645-5p, hsa-miR-4647, hsa-miR-4648, hsa-miR-4649-3p, hsa-miR-4649-5p, hsa-miR-4650-3p, hsa-miR-4651, hsa-miR-4653-5p, hsa-miR-4654, hsa-miR-4657, hsa-miR-4659a-3p, hsa-miR-4659b-3p, hsa-miR-4660, hsa-miR-4661-3p, hsa-miR-4662a-5p, hsa-miR-4662b, hsa-miR-4664-3p, hsa-miR-4665-5p, hsa-miR-4666a-3p, hsa-miR-4667-3p, hsa-miR-4667-5p,
hsa-miR-4668-3p, hsa-miR-4668-5p, hsa-miR-4671-3p, hsa-miR-4673, hsa-miR-4676-5p, hsa-miR-4677-3p, hsa-miR-4678, hsa-miR-4679, hsa-miR-4682, hsa-miR-4683, hsa-miR-4684-5p, hsa-miR-4689, hsa-miR-4690-5p, hsa-miR-4692, hsa-miR-4693-3p, hsa-miR-4694-3p, hsa-miR-4694-5p, hsa-miR-4695-5p, hsa-miR-4697-3p, hsa-miR-4697-5p, hsa-miR-4700-5p, hsa-miR-4701-3p, hsa-miR-4701-5p, hsa-miR-4704-3p, hsa-miR-4706,
hsa-miR-4708-3p, hsa-miR-4709-3p, hsa-miR-4709-5p, hsa-miR-4711-3p, hsa-miR-4714-5p, hsa-miR-4715-3p, hsa-miR-4716-3p, hsa-miR-4716-5p, hsa-miR-4717-5p, hsa-miR-4722-3p, hsa-miR-4722-5p, hsa-miR-4723-5p, hsa-miR-4725-3p, hsa-miR-4726-3p, hsa-miR-4726-5p, hsa-miR-4728-5p, hsa-miR-4729, hsa-miR-4731-5p, hsa-miR-4732-3p, hsa-miR-4735-3p, hsa-miR-4735-5p, hsa-miR-4736, hsa-miR-4739, hsa-miR-4742-5p, hsa-miR-4745-5p,
hsa-miR-4747-5p, hsa-miR-4748, hsa-miR-4749-5p, hsa-miR-4753-3p, hsa-miR-4755-3p, hsa-miR-4755-5p, hsa-miR-4756-5p, hsa-miR-4757-5p, hsa-miR-4760-5p, hsa-miR-4762-5p, hsa-miR-4763-3p, hsa-miR-4763-5p, hsa-miR-4764-5p, hsa-miR-4766-5p, hsa-miR-4768-3p, hsa-miR-4768-5p, hsa-miR-4769-5p, hsa-miR-4771, hsa-miR-4772-3p, hsa-miR-4772-5p, hsa-miR-4774-3p, hsa-miR-4775, hsa-miR-4776-3p, hsa-miR-4777-3p, hsa-miR-4778-3p,
hsa-miR-4778-5p, hsa-miR-4779, hsa-miR-4780, hsa-miR-4781-3p, hsa-miR-4781-5p, hsa-miR-4782-5p, hsa-miR-4784, hsa-miR-4786-3p, hsa-miR-4786-5p, hsa-miR-4789-3p, hsa-miR-4789-5p, hsa-miR-4790-5p, hsa-miR-4793-3p, hsa-miR-4795-5p, hsa-miR-4797-5p, hsa-miR-4799-5p, hsa-miR-4802-5p, hsa-miR-4803, hsa-miR-483-3p, hsa-miR-483-5p, hsa-miR-484, hsa-miR-485-5p, hsa-miR-486-5p, hsa-miR-488-5p, hsa-miR-491-5p,
hsa-miR-492, hsa-miR-493-3p, hsa-miR-493-5p, hsa-miR-495-3p, hsa-miR-496, hsa-miR-497-5p, hsa-miR-498-5p, hsa-miR-499a-5p, hsa-miR-5000-5p, hsa-miR-5001-3p, hsa-miR-5002-3p, hsa-miR-5002-5p, hsa-miR-5003-3p, hsa-miR-5004-3p, hsa-miR-5006-3p, hsa-miR-5006-5p, hsa-miR-5009-3p, hsa-miR-500a-3p, hsa-miR-500b-3p, hsa-miR-501-5p, hsa-miR-5010-3p, hsa-miR-5010-5p, hsa-miR-5011-5p, hsa-miR-502-5p, hsa-miR-503-5p,
hsa-miR-504-3p, hsa-miR-504-5p, hsa-miR-5047, hsa-miR-505-3p, hsa-miR-505-5p, hsa-miR-508-5p, hsa-miR-5088-3p, hsa-miR-5089-5p, hsa-miR-509-3-5p, hsa-miR-5093, hsa-miR-510-5p, hsa-miR-511-5p, hsa-miR-512-3p, hsa-miR-512-5p, hsa-miR-513a-3p, hsa-miR-513a-5p, hsa-miR-513b-5p, hsa-miR-513c-3p, hsa-miR-513c-5p, hsa-miR-514a-5p, hsa-miR-514b-5p, hsa-miR-516a-5p, hsa-miR-516b-5p, hsa-miR-5186, hsa-miR-5187-3p,
hsa-miR-5189-3p, hsa-miR-518a-3p, hsa-miR-518b, hsa-miR-518c-3p, hsa-miR-518c-5p, hsa-miR-518d-3p, hsa-miR-518f-3p, hsa-miR-5190, hsa-miR-5192, hsa-miR-5195-5p, hsa-miR-5196-5p, hsa-miR-519a-3p, hsa-miR-519b-3p, hsa-miR-519c-3p, hsa-miR-519d-3p, hsa-miR-520a-3p, hsa-miR-520a-5p, hsa-miR-520b-3p, hsa-miR-520c-3p, hsa-miR-520d-3p, hsa-miR-520d-5p, hsa-miR-520e-3p, hsa-miR-520f-5p, hsa-miR-520g-3p, hsa-miR-520h,
hsa-miR-521, hsa-miR-522-3p, hsa-miR-524-5p, hsa-miR-525-5p, hsa-miR-526b-3p, hsa-miR-526b-5p, hsa-miR-532-3p, hsa-miR-541-3p, hsa-miR-542-3p, hsa-miR-543, hsa-miR-544a, hsa-miR-545-3p, hsa-miR-548aa, hsa-miR-548ac, hsa-miR-548ae-3p, hsa-miR-548ah-3p, hsa-miR-548ah-5p, hsa-miR-548aj-3p, hsa-miR-548aj-5p, hsa-miR-548al, hsa-miR-548am-3p, hsa-miR-548ap-3p, hsa-miR-548aq-3p, hsa-miR-548at-5p, hsa-miR-548au-3p,
hsa-miR-548az-5p, hsa-miR-548bb-3p, hsa-miR-548c-3p, hsa-miR-548d-3p, hsa-miR-548e-5p, hsa-miR-548f-5p, hsa-miR-548g-5p, hsa-miR-548h-3p, hsa-miR-548j-3p, hsa-miR-548m, hsa-miR-548o-3p, hsa-miR-548p, hsa-miR-548s, hsa-miR-548t-3p, hsa-miR-548t-5p, hsa-miR-548x-3p, hsa-miR-548x-5p, hsa-miR-548z, hsa-miR-550a-3p, hsa-miR-550b-3p, hsa-miR-551b-5p, hsa-miR-552-3p, hsa-miR-552-5p, hsa-miR-556-5p, hsa-miR-5580-3p,
hsa-miR-5582-3p, hsa-miR-5584-5p, hsa-miR-5585-3p, hsa-miR-5586-3p, hsa-miR-5587-3p, hsa-miR-5588-3p, hsa-miR-5589-5p, hsa-miR-5590-3p, hsa-miR-561-3p, hsa-miR-5680, hsa-miR-5681a, hsa-miR-5682, hsa-miR-5683, hsa-miR-5684, hsa-miR-5688, hsa-miR-5689, hsa-miR-5692a, hsa-miR-5692b, hsa-miR-5692c, hsa-miR-5693, hsa-miR-5696, hsa-miR-5697, hsa-miR-5698, hsa-miR-5699-3p, hsa-miR-570-3p,
hsa-miR-5700, hsa-miR-5703, hsa-miR-5706, hsa-miR-571, hsa-miR-573, hsa-miR-575, hsa-miR-576-3p, hsa-miR-576-5p, hsa-miR-578, hsa-miR-5787, hsa-miR-579-3p, hsa-miR-580-3p, hsa-miR-581, hsa-miR-582-3p, hsa-miR-582-5p, hsa-miR-583, hsa-miR-584-3p, hsa-miR-585-3p, hsa-miR-586, hsa-miR-588, hsa-miR-590-3p, hsa-miR-590-5p, hsa-miR-593-3p, hsa-miR-593-5p, hsa-miR-595,
hsa-miR-602, hsa-miR-603, hsa-miR-604, hsa-miR-605-3p, hsa-miR-605-5p, hsa-miR-6073, hsa-miR-6074, hsa-miR-6076, hsa-miR-6077, hsa-miR-608, hsa-miR-6083, hsa-miR-6086, hsa-miR-6089, hsa-miR-610, hsa-miR-6124, hsa-miR-6126, hsa-miR-6127, hsa-miR-6128, hsa-miR-6129, hsa-miR-6130, hsa-miR-6133, hsa-miR-6134, hsa-miR-615-3p, hsa-miR-616-5p, hsa-miR-6165,
hsa-miR-619-3p, hsa-miR-619-5p, hsa-miR-620, hsa-miR-623, hsa-miR-624-5p, hsa-miR-625-5p, hsa-miR-627-3p, hsa-miR-627-5p, hsa-miR-629-5p, hsa-miR-631, hsa-miR-634, hsa-miR-637, hsa-miR-640, hsa-miR-641, hsa-miR-642a-5p, hsa-miR-644a, hsa-miR-646, hsa-miR-647, hsa-miR-6499-3p, hsa-miR-650, hsa-miR-6500-3p, hsa-miR-6501-3p, hsa-miR-6502-3p, hsa-miR-6504-3p, hsa-miR-6505-5p,
hsa-miR-6506-5p, hsa-miR-6507-3p, hsa-miR-6507-5p, hsa-miR-6508-3p, hsa-miR-6508-5p, hsa-miR-651-3p, hsa-miR-6510-5p, hsa-miR-6511a-5p, hsa-miR-6511b-5p, hsa-miR-6512-3p, hsa-miR-6513-5p, hsa-miR-6514-3p, hsa-miR-6514-5p, hsa-miR-6515-3p, hsa-miR-6516-3p, hsa-miR-6516-5p, hsa-miR-652-3p, hsa-miR-654-3p, hsa-miR-654-5p, hsa-miR-655-3p, hsa-miR-655-5p, hsa-miR-656-3p, hsa-miR-657, hsa-miR-661, hsa-miR-663b,
hsa-miR-664a-3p, hsa-miR-664b-3p, hsa-miR-665, hsa-miR-6715b-5p, hsa-miR-6720-3p, hsa-miR-6720-5p, hsa-miR-6722-5p, hsa-miR-6724-5p, hsa-miR-6727-3p, hsa-miR-6729-5p, hsa-miR-6731-5p, hsa-miR-6732-3p, hsa-miR-6732-5p, hsa-miR-6733-5p, hsa-miR-6735-3p, hsa-miR-6736-3p, hsa-miR-6736-5p, hsa-miR-6739-5p, hsa-miR-6742-3p, hsa-miR-6744-3p, hsa-miR-6745, hsa-miR-6746-5p, hsa-miR-6747-3p, hsa-miR-6748-3p, hsa-miR-6748-5p,
hsa-miR-6749-3p, hsa-miR-675-5p, hsa-miR-6750-3p, hsa-miR-6750-5p, hsa-miR-6751-3p, hsa-miR-6751-5p, hsa-miR-6752-3p, hsa-miR-6752-5p, hsa-miR-6754-5p, hsa-miR-6755-3p, hsa-miR-6756-3p, hsa-miR-6756-5p, hsa-miR-6757-3p, hsa-miR-6757-5p, hsa-miR-6758-3p, hsa-miR-6763-5p, hsa-miR-6764-3p, hsa-miR-6764-5p, hsa-miR-6765-3p, hsa-miR-6766-5p, hsa-miR-6769a-5p, hsa-miR-6769b-5p, hsa-miR-6770-5p, hsa-miR-6771-3p, hsa-miR-6771-5p,
hsa-miR-6772-3p, hsa-miR-6773-3p, hsa-miR-6773-5p, hsa-miR-6776-3p, hsa-miR-6776-5p, hsa-miR-6777-3p, hsa-miR-6777-5p, hsa-miR-6778-3p, hsa-miR-6778-5p, hsa-miR-6779-5p, hsa-miR-6780a-3p, hsa-miR-6780a-5p, hsa-miR-6780b-3p, hsa-miR-6780b-5p, hsa-miR-6782-5p, hsa-miR-6783-3p, hsa-miR-6783-5p, hsa-miR-6785-5p, hsa-miR-6787-3p, hsa-miR-6788-3p, hsa-miR-6788-5p, hsa-miR-6791-3p, hsa-miR-6792-5p, hsa-miR-6793-3p, hsa-miR-6794-5p,
hsa-miR-6795-5p, hsa-miR-6797-3p, hsa-miR-6797-5p, hsa-miR-6799-3p, hsa-miR-6799-5p, hsa-miR-6801-3p, hsa-miR-6802-3p, hsa-miR-6803-5p, hsa-miR-6804-5p, hsa-miR-6805-5p, hsa-miR-6806-5p, hsa-miR-6807-5p, hsa-miR-6808-3p, hsa-miR-6808-5p, hsa-miR-6809-3p, hsa-miR-6809-5p, hsa-miR-6810-3p, hsa-miR-6811-3p, hsa-miR-6811-5p, hsa-miR-6812-3p, hsa-miR-6814-5p, hsa-miR-6815-5p, hsa-miR-6816-5p, hsa-miR-6817-3p, hsa-miR-6818-3p,
hsa-miR-6818-5p, hsa-miR-6819-3p, hsa-miR-6822-5p, hsa-miR-6823-5p, hsa-miR-6824-3p, hsa-miR-6825-5p, hsa-miR-6827-3p, hsa-miR-6827-5p, hsa-miR-6828-5p, hsa-miR-6829-3p, hsa-miR-6831-3p, hsa-miR-6832-3p, hsa-miR-6832-5p, hsa-miR-6833-3p, hsa-miR-6833-5p, hsa-miR-6835-3p, hsa-miR-6835-5p, hsa-miR-6836-3p, hsa-miR-6838-5p, hsa-miR-6839-3p, hsa-miR-6840-3p, hsa-miR-6842-3p, hsa-miR-6842-5p, hsa-miR-6843-3p, hsa-miR-6845-3p,
hsa-miR-6846-5p, hsa-miR-6847-3p, hsa-miR-6847-5p, hsa-miR-6848-3p, hsa-miR-6848-5p, hsa-miR-6849-3p, hsa-miR-6851-5p, hsa-miR-6852-3p, hsa-miR-6852-5p, hsa-miR-6854-5p, hsa-miR-6855-3p, hsa-miR-6855-5p, hsa-miR-6857-3p, hsa-miR-6857-5p, hsa-miR-6858-5p, hsa-miR-6859-5p, hsa-miR-6861-5p, hsa-miR-6862-5p, hsa-miR-6864-3p, hsa-miR-6864-5p, hsa-miR-6865-3p, hsa-miR-6865-5p, hsa-miR-6866-3p, hsa-miR-6868-5p, hsa-miR-6869-5p,
hsa-miR-6870-5p, hsa-miR-6871-3p, hsa-miR-6872-3p, hsa-miR-6873-3p, hsa-miR-6873-5p, hsa-miR-6874-3p, hsa-miR-6875-3p, hsa-miR-6877-3p, hsa-miR-6878-3p, hsa-miR-6878-5p, hsa-miR-6879-3p, hsa-miR-6880-3p, hsa-miR-6880-5p, hsa-miR-6881-3p, hsa-miR-6883-3p, hsa-miR-6883-5p, hsa-miR-6884-5p, hsa-miR-6886-3p, hsa-miR-6887-5p, hsa-miR-6888-5p, hsa-miR-6889-5p, hsa-miR-6890-3p, hsa-miR-6892-3p, hsa-miR-6892-5p, hsa-miR-6893-5p,
hsa-miR-6895-3p, hsa-miR-7-1-3p, hsa-miR-7-2-3p, hsa-miR-7-5p, hsa-miR-708-5p, hsa-miR-7106-5p, hsa-miR-7108-5p, hsa-miR-7109-5p, hsa-miR-7110-3p, hsa-miR-7110-5p, hsa-miR-7111-5p, hsa-miR-7113-3p, hsa-miR-7150, hsa-miR-7151-3p, hsa-miR-7155-3p, hsa-miR-7155-5p, hsa-miR-7157-5p, hsa-miR-7159-3p, hsa-miR-7159-5p, hsa-miR-7160-5p, hsa-miR-744-5p, hsa-miR-7515, hsa-miR-758-3p, hsa-miR-759, hsa-miR-761,
hsa-miR-764, hsa-miR-765, hsa-miR-766-3p, hsa-miR-766-5p, hsa-miR-767-5p, hsa-miR-769-3p, hsa-miR-769-5p, hsa-miR-7703, hsa-miR-7705, hsa-miR-7843-3p, hsa-miR-7845-5p, hsa-miR-7847-3p, hsa-miR-7850-5p, hsa-miR-7854-3p, hsa-miR-7855-5p, hsa-miR-7856-5p, hsa-miR-7976, hsa-miR-7977, hsa-miR-8052, hsa-miR-8055, hsa-miR-8057, hsa-miR-8061, hsa-miR-8064, hsa-miR-8067, hsa-miR-8068,
hsa-miR-8071, hsa-miR-8076, hsa-miR-8080, hsa-miR-8081, hsa-miR-8082, hsa-miR-8085, hsa-miR-8089, hsa-miR-8485, hsa-miR-873-3p, hsa-miR-873-5p, hsa-miR-874-3p, hsa-miR-874-5p, hsa-miR-875-3p, hsa-miR-877-3p, hsa-miR-877-5p, hsa-miR-885-3p, hsa-miR-887-5p, hsa-miR-888-3p, hsa-miR-890, hsa-miR-891a-3p, hsa-miR-9-5p, hsa-miR-922, hsa-miR-924, hsa-miR-92a-1-5p, hsa-miR-92a-2-5p,
hsa-miR-92a-3p, hsa-miR-92b-3p, hsa-miR-92b-5p, hsa-miR-93-3p, hsa-miR-93-5p, hsa-miR-935, hsa-miR-937-3p, hsa-miR-937-5p, hsa-miR-938, hsa-miR-939-3p, hsa-miR-939-5p, hsa-miR-940, hsa-miR-942-3p, hsa-miR-942-5p, hsa-miR-944, hsa-miR-95-5p, hsa-miR-96-5p, hsa-miR-98-3p, hsa-miR-98-5p, hsa-miR-99a-5p, hsa-miR-99b-3p, hsa-miR-99b-5p
